Organism: Danio rerio
Source: Alliance of Genome Resources curated wild-type expression
Aspect: zebrafish anatomy

Genes expressed here (1):
- cyp26b1 (cytochrome P450 family 26 subfamily B member 1): (Larval:Day 6, RNA in situ) PMID:18927157; (Larval:Day 5, RNA in situ) PMID:18927157; 1 more

Structure: notochordal ossification
Perichordal bone that surrounds the anterior tip of the notochord.
Identifier: ZFA:0001631
Parent terms: is a anatomical entity; is a perichordal bone
